Coronary arteries congenital malformation
Homo sapiens, Enrichr library Rare Diseases GeneRIF ARCHS4 Predictions

Set type: genes associated with a disease
Resource: https://www.ncbi.nlm.nih.gov/gene/about-generif

Genes (200):
SYDE1, LIMS2, PCDHGB5, OSMR, MMP14, EXT1, CTIF, ITGBL1, CHPF2, ITGA11, GPC1, SELENON, NID1, VIM, PRRX1, PLPP3, LRP1, EFEMP2, FKBP9, NT5E, VEGFC, CLIC4, NIBAN2, LMO7, APP,
PLOD1, MARVELD1, ITGB5, COL5A2, HTRA1, PDLIM7, RCN3, CCDC80, LAMA4, TLN1, LTBP2, CAPN2, CD151, SCARA3, PCDHGA12, CDH11, ZBTB47, NFIX, EHD2, SASH1, CD248, MYOF, ADAMTSL1, LRRC32, CKAP4,
TAGLN, THBS1, SLC12A4, ADAMTS2, ACTN1, MRC2, CCN1, MXRA8, COL5A1, MAP4, LOX, KIRREL1, DKK3, TEAD1, IGFBP6, ARHGEF17, CAVIN1, POFUT2, MYLK, SPARC, AFAP1, MYO1C, IGFBP7, SNX33, MMP2,
GALNT5, VASN, NFE2L1, PALM2AKAP2, TRIOBP, TGFB1I1, ATP2B4, FSTL1, TPM2, LAMC1, CALU, FLNA, MRGPRF, HEG1, ATN1, NTN4, NUCB1, SKI, CCN2, JCAD, LAMB1, NID2, SCARF2, QSOX1, TSPAN9,
ZC3H7B, ABI3BP, ADGRA2, TPM4, FRMD6, KANK2, SLIT3, MXRA7, CDC42BPB, GAS6, COPZ2, IGFBP4, NFIC, PHLDB1, SEC61A1, CHPF, BMP1, PDGFRB, CD81, CLMP, SH3PXD2B, STC2, SH3PXD2A, COL6A1, TNS2,
COL6A2, TRAM2, TRIO, CYB5R3, CHST3, TSPAN4, FN1, CALD1, RPS6KA2, LOXL1, EVC, LTBP3, PXDC1, SDF4, LOXL2, SMTN, COL1A2, CREB3L1, TNC, MYL9, TNS1, PARVA, CRIM1, SORBS3, GNG12,
ANGPTL2, COL4A2, PXDN, TIMP2, AEBP1, LAMB2, SSC5D, ITGB1, ADAM9, TTYH3, EMILIN1, FBN1, LMNA, RRBP1, COL1A1, ZCCHC24, PLXND1, ABL1, NDST1, EPAS1, SERPINH1, FIBIN, PCOLCE, BGN, COL6A3,
LPAR1, COL16A1, FKBP10, SLC39A13, FAM20C, MYH9, SH3BP4, TUBB6, HDLBP, MICAL2, ECE1, PODN, LGALS1, FBLN5, C1R, RRAS, COL12A1, MPRIP, RAB11FIP5, HSPG2, LAMA2, CNOT12, FBLN2, ZNF469, DDR2
